Organism: Homo sapiens
Source: Harmonizome dataset GO Biological Process Annotations 2025
Set type: biological process
Association: gene-biological process associations from curated gene annotations
Measurement: association by literature curation

Genes (26):
- ABCA3 (ATP binding cassette subfamily A member 3)
- EPG5 (ectopic P-granules 5 autophagy tethering factor)
- LDLR (low density lipoprotein receptor)
- MTTP (microsomal triglyceride transfer protein)
- NPC2 (NPC intracellular cholesterol transporter 2)
- OSBP (oxysterol binding protein)
- OSBPL2 (oxysterol binding protein like 2)
- OSBPL5 (oxysterol binding protein like 5)
- OSBPL8 (oxysterol binding protein like 8)
- PCTP (phosphatidylcholine transfer protein)
- PITPNA (phosphatidylinositol transfer protein alpha)
- PITPNB (phosphatidylinositol transfer protein beta)
- PITPNC1 (phosphatidylinositol transfer protein cytoplasmic 1)
- PITPNM1 (phosphatidylinositol transfer protein membrane associated 1)
- PLTP (phospholipid transfer protein)
- PRELID1 (PRELI domain containing 1)
- PRELID2 (PRELI domain containing 2)
- PRELID3A (PRELI domain containing 3A)
- PRELID3B (PRELI domain containing 3B)
- SCARB1 (scavenger receptor class B member 1)
- SLC25A19 (solute carrier family 25 member 19)
- SLC44A4 (solute carrier family 44 member 4)
- SYCP2 (synaptonemal complex protein 2)
- TIPE3 (TNF alpha induced protein 8 like 3)
- TRIAP1 (TP53 regulated inhibitor of apoptosis 1)
- VAPA (VAMP associated protein A)

Set: organophosphate ester transport
The directed movement of organophosphate esters into, out of or within a cell, or between cells, by means of some agent such as a transporter or pore. Organophosphate esters are small organic molecules containing phosphate ester bonds. (Gene Ontology, GO_0015748)
Link: http://amigo.geneontology.org/amigo/term/GO:0015748
